# 'de novo' AMP biosynthetic process

Organism: Gallus gallus
Source: Gene Ontology annotations
Aspect: biological process
Evidence codes: IBA biological aspect of ancestor; IEA electronic annotation

The chemical reactions and pathways resulting in the formation of adenosine monophosphate (AMP) from inosine 5'-monophosphate (IMP).

Genes annotated directly (6):
- ADSS2 (adenylosuccinate synthase 2): involved in, IBA; IEA
- ATIC (5-aminoimidazole-4-carboxamide ribonucleotide formyltransferase/IMP cyclohydrolase): involved in, IEA
- PPAT (phosphoribosyl pyrophosphate amidotransferase): involved in, IEA
- GART (phosphoribosylglycinamide formyltransferase, phosphoribosylglycinamide synthetase, phosphoribosylaminoimidazole synthetase): involved in, IEA
- ADSL (adenylosuccinate lyase): involved in, IBA; IEA
- ADSS1 (adenylosuccinate synthase 1): involved in, IBA; IEA

Identifier: GO:0044208
Parent terms: is a AMP biosynthetic process
